transmembrane transporter activity
Schizosaccharomyces pombe, Gene Ontology annotations

Enables the transfer of a substance, usually a specific substance or a group of related substances, from one side of a membrane to the other.

Identifier: GO:0022857
Parent terms: is a transporter activity
Child terms with annotated genes: amine transmembrane transporter activity (2); monoatomic ion transmembrane transporter activity (127); carbohydrate transmembrane transporter activity (8); polyol transmembrane transporter activity (2); amino acid transmembrane transporter activity (34); polyamine transmembrane transporter activity (6); urea transmembrane transporter activity (3); nucleobase transmembrane transporter activity (4); choline transmembrane transporter activity (1); heme transmembrane transporter activity (2); efflux transmembrane transporter activity (3); iron chelate transmembrane transporter activity (2); organophosphate ester transmembrane transporter activity (19); quaternary ammonium group transmembrane transporter activity (1); alcohol transmembrane transporter activity (2); nucleobase-containing compound transmembrane transporter activity (20); passive transmembrane transporter activity (35); active transmembrane transporter activity (102); macromolecule transmembrane transporter activity (11); pyridoxal transmembrane transporter activity (2); pyridoxamine transmembrane transporter activity (2); pyridoxine transmembrane transporter activity (2); oligopeptide transmembrane transporter activity (7); xenobiotic transmembrane transporter activity (8); carboxylic acid transmembrane transporter activity (36); modified amino acid transmembrane transporter activity (5); vitamin transmembrane transporter activity (5); queuine transmembrane transporter activity (1); lipid transmembrane transporter activity (1); azole transmembrane transporter activity (7); carbohydrate derivative transmembrane transporter activity (14); sulfur compound transmembrane transporter activity (21)
Aspect: molecular function
Evidence codes: IBA biological aspect of ancestor; IEA electronic annotation; ISM sequence model; ISS sequence or structural similarity

Genes annotated directly (3):
- trp663 (TRP-like ion channel protein): enables, IBA; ISM
- mug86 (acetate transmembrane transporter): enables, IBA; IEA
- SPOM_SPAC6F6.04C (transporter): enables, ISS

Genes annotated directly: enables, IEA; IBA (50):
bsu1 ctl1 dal51 dal52 mfc1 mfs2 mfs3 pho84 pho841 pho842 pho843 SPBC460.05 SPOM_SPAC1039.01 SPOM_SPAC1039.04 SPOM_SPAC11D3.08C SPOM_SPAC11D3.18C SPOM_SPAC1399.02 SPOM_SPAC14C4.07 SPOM_SPAC3H1.06C SPOM_SPAC750.02C SPOM_SPAPB24D3.02C SPOM_SPBC1271.10C SPOM_SPBC1348.05 SPOM_SPBC15C4.04C SPOM_SPBC1683.12
SPOM_SPBC16A3.17C SPOM_SPBC36.01C SPOM_SPBC36.02C SPOM_SPBC530.02 SPOM_SPBC530.15C SPOM_SPBC947.06C SPOM_SPBPB2B2.16C SPOM_SPCC1529.01 SPOM_SPCC330.07C SPOM_SPCC569.05C SPOM_SPCC576.17C SPOM_SPCC584.13 SPOM_SPCC613.01 SPOM_SPCC613.02 SPOM_SPCC74.04 SPOM_SPCC757.11C SPOM_SPCC757.13 SPOM_SPCC794.03 SPOM_SPCC794.04C SPOM_SPCC965.13 str3 tgp1 thi7 thi9 tna1

Genes annotated directly: enables, IEA (44):
agp3 amf1 caf5 fnx1 fnx2 fur4 ght1 ght2 ght3 ght4 ght5 ght6 ght8 isp5 itr1 itr2 liz1 meu22 mfs1 plt1 ptr2 SPOM_SPAC1399.01C SPOM_SPAC16A10.01 SPOM_SPAC1B3.15C SPOM_SPAC29B12.14C
SPOM_SPAC7D4.12C SPOM_SPAC869.03C SPOM_SPAC922.05C SPOM_SPAPB1E7.08C SPOM_SPBC1652.02 SPOM_SPBC23G7.13C SPOM_SPBC409.08 SPOM_SPBC887.17 SPOM_SPBPB10D8.01 SPOM_SPBPB8B6.02C SPOM_SPCC18.02 SPOM_SPCC320.08 SPOM_SPCPB1C11.02 SPOM_SPCPB1C11.03 str1 str2 tim23 vba2 vht1

Genes annotated directly: enables, IBA (14):
oac1, mam301, ort1, hfl1, SPOM_SPCC794.06, SPOM_SPAC323.07C, vsb1, pcl1, SPOM_SPAC11D3.06, SPOM_SPCC4B3.13, SPOM_SPBC12D12.05C, fsf1, mae1, pkd2

Genes annotated directly: enables, ISM (4):
- mug111 (protein mug111)
- SPOM_SPBC405.03C (transporter)
- SPOM_SPCC553.12C (transmembrane transporter)
- SPOM_SPAC5D6.04 (auxin family transmembrane transporter)

Further genes annotated to more specific terms (188):
aat1, abc1, abc2, abc3, abc4, amt1, amt2, amt3, anc1, atg22, atm1, atp1, atp14, atp15, atp16, atp17, atp18, atp19, atp2, atp20, atp3, atp4, atp5, atp6, atp7,
atp8, atp9, avt3, avt5, bfr1, bor1, bxi1, cat1, ccc2, cch1, cis4, cob1, cox1, cox12, cox13, cox2, cox3, cox4, cox5, cox6, cox7, cox8, cox9, cta3, cta4,
cta5, ctr4, ctr5, ctr6, cyt1, dip5, fet4, fex1, fex2, fip1, flx1, gdt1, gdt2, ggc1, gms1, gms2, hem25, hmt1, hut1, isp4, kha1, leu5, mam1, mce1, mdl1,
mme1, mmt1, mnr2, mpc1, mpc2, mrs2, mrs3, mrx21, msy1, msy2, mtm1, nhe1, nic1, nrg1, odc1, opt3, pdr1, pdt1, per1, pet1, pet2, pet3, pet801, pet802, pgt1,
pma1, pma2, pmc1, pmd1, pmr1, por1, put4, qcr10, qcr2, qcr6, qcr7, rim2, rip1, rsn1, sec61, sec6102, sec62, sod22, SPBC460.01c, SPOM_SPAC15A10.06, SPOM_SPAC24H6.13, SPOM_SPAC2E12.03C, SPOM_SPAC2G11.09, SPOM_SPAC3A12.06C, SPOM_SPAC4C5.03,
SPOM_SPAC4G8.08, SPOM_SPAC977.17, SPOM_SPBC1604.04, SPOM_SPBC1703.13C, SPOM_SPBC19C7.11, SPOM_SPBC21B10.09, SPOM_SPBC27B12.12C, SPOM_SPBC359.01, SPOM_SPBC365.16, SPOM_SPBC887.02, SPOM_SPBPB10D8.04C, SPOM_SPBPB10D8.05C, SPOM_SPBPB10D8.06C, SPOM_SPBPB10D8.07C, SPOM_SPCC1672.11C, SPOM_SPCC285.05, SPOM_SPCC320.05, spx2, sss1, sst1, stm1, sul1, sul2, sut1, tim11,
tim17, tim22, tom22, tom40, tom5, tom70, trk1, trk2, trp1322, tsp0, ugo1, vcx1, vhc1, vma1, vma10, vma11, vma13, vma16, vma2, vma3, vma4, vma5, vma6, vma7, vma8,
vma9, vph1, vrg4, yam8, yea4, yea6, yhm2, ymc1, zhf1, zip2, zip3, zrg17, zrt1
